AMZ2P1
Homo sapiens, miEAA, NPInter mature

microRNAs (13):
- hsa-miR-130b-3p
- hsa-miR-376a-3p
- hsa-miR-876-5p
- hsa-miR-301a-3p
- hsa-miR-454-3p
- hsa-miR-376b-3p
- hsa-miR-382-5p
- hsa-miR-3666
- hsa-miR-130a-3p
- hsa-miR-6835-3p
- hsa-miR-301b-3p
- hsa-miR-488-3p
- hsa-miR-4295
